telomere capping (GO:0016233)
Drosophila melanogaster, FlyEnrichr library GO Biological Process GeneRIF

Set type: genes linked to the term through PubMed papers that mention both

Genes (13):
192347, cav, HDAC1, HP4, HP6, mei-41, moi, ms(3)K81, peo, Su(var)205, tefu, ver, woc
